regulation of sister chromatid segregation
Bos taurus, Gene Ontology annotations

Any process that modulates the frequency, rate or extent of sister chromatid segregation.

Identifier: GO:0033045
Parent terms: is a regulation of chromosome organization; is a regulation of chromosome segregation
Regulates: regulates sister chromatid segregation
Child terms with annotated genes: negative regulation of sister chromatid segregation (21); regulation of mitotic sister chromatid segregation (34); metaphase/anaphase transition of cell cycle (3); regulation of metaphase/anaphase transition of cell cycle (47)
Aspect: biological process
Evidence codes: IBA biological aspect of ancestor; IEA electronic annotation

Genes annotated directly (2):
- RMI2 (RecQ mediated genome instability 2): involved in, IBA
- BUB1B (BUB1 mitotic checkpoint serine/threonine kinase B): involved in, IEA

Further genes annotated to more specific terms (52):
- RIOK2 (RIO kinase 2)
- CENPE (centromere protein E)
- TRIP13 (thyroid hormone receptor interactor 13)
- A0A3Q1M862
- BIRC5 (baculoviral IAP repeat containing 5)
- ZWILCH (zwilch kinetochore protein)
- CDC23 (cell division cycle 23)
- SKA3 (spindle and kinetochore associated complex subunit 3)
- ANAPC2 (anaphase promoting complex subunit 2)
- MOS (MOS proto-oncogene, serine/threonine kinase)
- MAPK15 (mitogen-activated protein kinase 15)
- SPDL1 (spindle apparatus coiled-coil protein 1)
- ZWINT (ZW10 interacting kinetochore protein)
- A0ACM8Q8X2
- KAT5 (lysine acetyltransferase 5)
- PLK1 (polo like kinase 1)
- DYNC1LI1 (dynein cytoplasmic 1 light intermediate chain 1)
- KAT2B (lysine acetyltransferase 2B)
- HASPIN (histone H3 associated protein kinase)
- TPR (translocated promoter region, nuclear basket protein)
- CDC20 (cell division cycle 20)
- AURKB (aurora kinase B)
- ANAPC5 (anaphase promoting complex subunit 5)
- ANAPC15 (anaphase promoting complex subunit 15)
- ANAPC7 (anaphase promoting complex subunit 7)
- NEK6 (NIMA related kinase 6)
- RAD21 (RAD21 cohesin complex component)
- CDC27 (cell division cycle 27)
- LOC780876 (MAD2 mitotic arrest deficient-like 1 (yeast)-like)
- LOC101904477 (ZW10 interactor-like)
- NSMCE2 (NSE2 (MMS21) homolog, SMC5-SMC6 complex SUMO ligase)
- CUL3 (cullin 3)
- KNTC1 (kinetochore associated 1)
- CDK1 (cyclin dependent kinase 1)
- NDC80 (NDC80 kinetochore complex component)
- ANAPC11 (anaphase promoting complex subunit 11)
- TTK (TTK protein kinase)
- UBE2C (ubiquitin conjugating enzyme E2 C)
- MAD1L1 (mitotic arrest deficient 1 like 1)
- ANAPC4 (anaphase promoting complex subunit 4)
- SKA1 (spindle and kinetochore associated complex subunit 1)
- ZW10 (zw10 kinetochore protein)
- PRP4K (pre-mRNA processing factor kinase PRP4K)
- GEN1 (GEN1 Holliday junction 5' flap endonuclease)
- LCMT1 (leucine carboxyl methyltransferase 1)
- FBXO5 (F-box protein 5)
- BUB1 (BUB1 mitotic checkpoint serine/threonine kinase)
- BUB3 (BUB3 mitotic checkpoint protein)
- HECW2 (HECT, C2 and WW domain containing E3 ubiquitin protein ligase 2)
- XRCC3 (X-ray repair cross complementing 3)
- RB1 (RB transcriptional corepressor 1)
- TEX14 (testis expressed 14, intercellular bridge forming factor)
